# RORA (RAR related orphan receptor A)

Organism: Homo sapiens
Source: ChEA3 tissue library, innate immunity
Content: genes co-expressed with the factor in samples of this tissue

Co-expressed genes (300):
KIF1B, LIFR, ZNF608, TRIM2, NTRK2, NBEA, AKT3, PDE3A, PPP1R9A, QKI, RUFY3, MAGI3, TMEM47, TENM1, LRRC4C, FZD3, ERBB4, RFX3, APP, TNKS, NR3C2, EGLN1, TMEFF1, CLVS2, FIGN,
GAB1, PEG3, TMEM178B, WNK3, LRCH2, VGLL3, AFDN, ENAH, ZIC3, EPHA5, SCRN1, LRP2, ASXL3, BICD1, NOS1AP, MPDZ, DCC, FAT3, TNIK, MAP2, SCN3A, TOX3, ZFHX4, FNBP1L, PGAP1,
SOX9, MBOAT2, MYEF2, DACH1, PNMA2, STOX2, ADGRB3, AKAP6, LRP6, KIF5C, UNC5D, CSRNP3, MTCL3, FLRT3, PCDHA6, ZNF711, MAP1B, CDON, ARL10, THSD7A, RELN, TENM3, EDNRB, PTPN21, TTC3,
NSD3, WNT3, ANKRD50, CAMK4, KIF3A, DCX, KLF12, WASF3, PREX2, CXADR, PYGO1, CACNA2D1, SCAMP1, YES1, ZIC5, LRP4, PARD3B, GRIA3, KIF21A, KATNAL1, ABI2, RP3-403A15.5, RFTN2, COL11A1, NCKAP1,
EML5, LRRC7, FAT4, CTNND2, ROBO1, GSK3B, GRIA4, ZNF354C, ADGRL3, MAGI1, EPB41L4B, CLCN3, SPTBN1, SOX11, PTPRZ1, PCDHB10, CASK, FBXO11, COL4A5, MDGA2, ZNF532, ST8SIA1, PCLO, MID1, CDKL2,
DCLK1, KIAA1549L, PPFIA2, GOLGA6L9, CNTN4, ARFGEF3, GOLGA2P10, RAB3C, PCYT1B, SLC16A14, SDK1, YAP1, PPP1R3C, DLG5, PRICKLE2, EFNB2, CNTN1, TRPC1, PABPC5, PCDH17, PAK3, ANK2, PCDHGB7, DZIP1, ROBO2,
POU3F4, FAM171B, SGCB, MYH10, MAP6, MMP16, RCN1, DHX40, CASD1, MTCL1, GLI3, ADGRL2, MEGF10, PDZRN3, ARHGAP21, MTX3, GUCY1A2, NOVA2, RBFOX2, KIF5A, SLC35F1, TMEM65, ADCY1, IGFBPL1, TET1,
PFN2, WNT7A, KIAA1549, CADM2, SOX4, NFIA, NOL4, CADPS, TJP1, PGM2L1, DLG2, PCDHB2, MYO5B, MN1, CRISPLD1, CNN3, VANGL2, BCL11B, RUNX1T1, GRID2, GPM6B, CHL1, GREB1L, MSL1, MARCHF6,
PCDH7, KIT, DYNC1H1, POU3F2, NEO1, WWTR1, PTPRF, KALRN, BNIP3, PAX3, CCDC102B, ZNF536, AGAP1, TRIM45, SEPTIN11, ELMOD1, TMEM200C, MCC, NRG3, SYT11, ELAVL2, PTPRD, BSN, ZIC1, CASC3,
CDC42BPA, NEUROD6, LRATD1, LRATD2, FREM2, NCKAP5, ID4, LIMCH1, MAPK10, NMNAT2, KCNQ3, SCN3B, KAZN, ZFYVE9, EBF2, NINL, PTPN11, GAREM1, SYT1, DDAH1, OGA, LCA5, LRRTM2, FIBIN, PLCH1,
DENND5B, CEP97, KCTD16, SORBS1, FSTL5, SEMA6A, PCDHA11, TMEM132C, ARK2C, CXXC4, DST, FAM184A, STK39, LRP1B, PCDH10, CDH2, CACHD1, LAMA2, TRIM9, MAP4K4, CHST3, PCDH18, PEG10, DENND2A, GPR161,
TMEM132D, PLCB1, WDR27, KLHL23, RSF1, IGSF11, CECR2, GRIN2B, SEPTIN3, DYNC1LI2, CRACD, KRAS, AP2B1, ENOX1, TENM2, PDE1C, SETBP1, ITSN1, GRIA2, ADAM22, DPP10, IRS1, CNTN2, AUTS2, STON1
